BL1706 (PHB2)
Homo sapiens, Harmonizome dataset NURSA Protein Complexes

Set type: protein complex
Association: protein-protein complex associations by identification of protein in complex recovered using IP-MS
Measurement: protein complex by immuno-precipitation followed by mass spectrometry

Genes (207):
SERBP1, TUBB, TAF10, PTBP1, PLOD1, TOP2B, INTS4, RUVBL1, DDX5, EPRS1, TENT2, RAVER1, YWHAB, HSP90AA1, PRDX6, HNRNPK, RFC5, RPS8, YWHAE, JUP, CCT7, ZMYM1, SEPTIN2, TRRAP, EIF4A3,
TSPOAP1, RNF146, NOP9, PBRM1, H1-3, ARHGEF2, ANXA2, TASP1, U2AF1, ACTA1, SFPQ, TXNRD1, ZIM2, TUBA3E, DDB1, SNRNP200, KIF23, RPL21, ELAVL1, GTF2IRD1, KHDRBS1, PATL1, PFKP, HSPD1, KDM1A,
PNO1, RUVBL2, RPL18, NPM1, DARS1, RACGAP1, EEF1A1, GCN1, PDXP, HNRNPM, USO1, XRCC6, MSH2, MARS1, GAPDH, GTF2I, IARS1, RPL7A, LMNA, TUBA1B, RPS6, CKAP5, HNRNPA1, SF3B1, SMC3,
SRSF4, MAGED2, DST, PPIB, SLC4A1AP, DHX9, PCBP2, SEPTIN7, ACTB, TUBAL3, PUF60, TTK, RPL19, RBM25, PRDX1, RPS7, NUMA1, ACTC1, RPL7, RPS9, RPS27A, TARDBP, CLASP1, DYNC1H1, CAPZB,
HSPA9, HDAC1, KIFC1, HSPA1B, SPTAN1, XPO1, KPNB1, HSP90AB1, RIF1, CCT3, RPLP0, ACTL6A, PLEC, EIF4A2, NDRG1, RPS4X, ZNF687, TMPO, DDX17, ABCF1, HSPA8, RPLP1, H2BC10, VIM, RFC4,
LYZ, CSE1L, DEK, TRIP13, ZNF451, PHGDH, HSPA5, EEF1A2, DNM2, RBMXL1, CNOT7, MYL9, DHX15, ARCN1, CNOT1, TOP2A, RFC2, NELFB, PARP1, CLASP2, STAG1, HSPA6, AP2B1, HNRNPH2, NIBAN2,
PCBP1, DDX3Y, IZUMO2, ANLN, HNRNPAB, HNRNPU, SAR1B, RANBP2, AHNAK, DMBT1, TFE3, TRIM28, U2AF2, RPS13, TAF6, COPZ1, DSP, YWHAG, RPS3, MOB1A, MATR3, MRPL47, DDX39A, HSPB1, CLTC,
SMC1A, RPL4, PRPF8, RFC3, EIF6, RPS18, PLOD3, SPMIP5, RBM15, MSH6, HNRNPLL, MKI67, SCYL2, NOLC1, GATAD2B, EIF4A1, TPR, RPL27, SEPTIN9, SMARCA4, MYH9, GTF3C5, RANGAP1, S100A9, EPPK1,
HRNR, DCD, ZNF614, SMARCC2, RPS16, CCT2, DDX52
